Organism: Homo sapiens
Source: Harmonizome dataset Phosphosite Textmining Biological Term Annotations
Set type: biological term
Association: protein-biological term associations by occurrence of biological term in abstracts of publications describing phosphosite on protein
Measurement: association by text-mining

Genes (438):
ABCB1, ACACA, ADAM17, ADAP1, ADD1, ADD2, ADRB2, AKT1, AKT1S1, ALK, AMOTL2, AP2M1, APBA2, APBB1, APLP2, APOBEC1, APP, APPL1, AQP2, ARAP1, ARFIP1, ARHGAP35, ARHGDIA, ASAP1, ASIC1,
ASIC2, ASIC3, ATF2, ATM, ATP1A1, ATR, AURKA, AURKB, BAD, BCKDHA, BCKDK, BCL2, BCL2L11, BEX1, BID, BLNK, BMF, BRCA1, BRIP1, BTK, CABLES1, CAPZA1, CASP2, CBLB, CBX4,
CBY1, CCND1, CCNE1, CCNH, CD28, CD79A, CD84, CDC37, CDCA2, CDH5, CDK5, CDK7, CDKN1B, CEACAM1, CENPU, CEP164, CFL1, CHEK1, CHEK2, CNN1, CREB1, CRKL, CSF1R, CSF3R, CTBP1,
CTNNB1, CTTN, CUEDC2, CUL3, DAB1, DAB2IP, DAPP1, DAXX, DBNL, DMTN, DNER, DNM1, DOK1, DOK2, DSTN, DYNC1I2, DYNLL1, E2F1, E2F5, EEF2, EEF2K, EFNB2, EGFR, EIF2B5, EIF2S1,
EIF4E, EIF4EBP1, EIF4G1, EIF6, ENAH, EPN1, ERBB2, ESPL1, EVL, EXOC4, EZR, FABP3, FABP4, FADD, FAF1, FBXW8, FGFR3, FKBP4, FLCN, FLT3, FOXO1, FOXO3, FSCN1, FYB1, FYN,
G3BP1, GAB2, GABRA1, GFAP, GGA1, GGA3, GHR, GKAP1, GLRB, GOLGA2, GORASP1, GORASP2, GPHN, GRIA1, GRIA2, GRIA3, GRID2, GRIK1, GRIP1, GRK2, GRM5, GRM7, GSK3A, GSK3B, GYS1,
H2AX, H3C1, HCLS1, HERC2, HJURP, HMGA1, HSPA5, HTR2C, IBTK, IFNGR1, IGFBP1, IGFBP3, IKBKB, IKBKG, IL6ST, IL7R, INCA1, INSR, IRAK1, IRAK1BP1, IRF2BP2, IRF3, IRS1, ITGB1BP1, ITGB2,
JAK1, JAK2, JAK3, JAM2, JUN, KCNJ4, KCNQ2, KDR, KEAP1, L1CAM, LAT, LAT2, LCK, LCP2, LEPR, LIPE, LRRFIP2, LSP1, LYN, MAD2L1, MAP2K1, MAP3K5, MAP3K6, MAP3K7, MAP4K1,
MAPK1, MAPK14, MAPK3, MAPK8, MAPK8IP1, MAPK8IP3, MAPK9, MAPT, MARCKS, MARK2, MDM4, MECP2, MED1, MELK, MITF, MNAT1, MPLKIP, MRE11, MSN, MTOR, MVB12A, MYBPC1, MYBPC3, MYC, MYL12B,
MYL2, MYL9, MYOZ2, NAXE, NBN, NCOA3, NDE1, NDEL1, NDFIP2, NDRG1, NEK9, NF2, NFAT5, NFKBIA, NHERF1, NIFK, NOS3, NPHP1, NPHS1, NR5A1, NTRK1, ODF1, PA2G4, PACS1, PACSIN1,
PAG1, PAM, PARD3, PARD3B, PAX6, PCBP1, PCGF1, PDCD10, PDCD6IP, PDCL, PDE4D, PDGFRB, PDX1, PDZD11, PDZK1, PEBP1, PFKFB1, PFKFB2, PICK1, PIK3AP1, PIMREG, PITPNA, PITPNB, PKM, PLCG1,
PLEKHG5, PLIN1, PLK2, PLN, PLSCR1, PML, POLR1G, POLR2A, PPARG, PPARGC1A, PPP1R12A, PPP1R14A, PPP1R17, PPP1R1A, PPP1R1B, PPP1R3A, PPP1R3C, PPP1R3F, PPP1R8, PPP2CA, PRKAA1, PRKAR2A, PRKCD, PRKCE, PRKCZ,
PRKD1, PRKDC, PRKN, PRL, PRLR, PSMC5, PSTPIP1, PTEN, PTK2, PTK2B, PTPN1, PXN, PYGB, RAB11FIP3, RAD1, RAD17, RAD9A, RAF1, RALGAPA2, RB1, RBBP8, RBL2, RBX1, RDX, RELA,
REPS2, RET, RGS18, RGS19, RHO, RICTOR, RIN1, RIOK2, RNF11, ROCK1, RPE65, RPS6, RPS6KA1, RPS6KB1, RPTOR, RUFY1, RUNX1, RYR2, S100A11, SCN2A, SDC3, SEC14L2, SF3B1, SFN, SGK1,
SGO1, SH2B1, SH2D3C, SH3BP2, SH3BP5, SIAH1, SIAH2, SIT1, SIVA1, SLAMF1, SLBP, SLC12A4, SLC12A5, SLC18A3, SLC6A1, SLC6A12, SLC6A6, SLC9A3, SMC1A, SMURF1, SNAP23, SNAP25, SNAPIN, SNCA, SNCAIP,
SNPH, SNW1, SNX18, SRC, ST13, STAG2, STAR, STAT1, STAT2, STAT3, STAT5A, STAT5B, STK11, STK38, STK38L, STMN1, STMN2, SYK, SYNJ1, TAB1, TAB2, TACC3, TAX1BP1, TBC1D4, TEK,
TELO2, THOC5, TICRR, TNNI3, TNNT2, TOB1, TOPBP1, TP53, TP53BP1, TP63, TPM1, TSC1, TSC2, TTC5, TTI1, UIMC1, ULK1, UPF1, USO1, USP28, VAMP2, VAMP4, VASP, VIL1, VIM,
VIPAS39, WASL, WBP2, WIPF1, WWTR1, YAP1, YWHAZ, ZAP70, ZBTB4, ZC3HAV1, ZFP36, ZFYVE28, ZNF420

Gene set: carrier-proteins
